# nucleolar large rRNA transcription by RNA polymerase I

Organism: Canis lupus familiaris
Source: Gene Ontology annotations
Aspect: biological process
Evidence codes: IBA biological aspect of ancestor; IEA electronic annotation

The synthesis of the large ribosomal RNA (rRNA) transcript which encodes several rRNAs, e.g. in mammals 28S, 18S and 5.8S, from a nuclear DNA template transcribed by RNA polymerase I.

Genes annotated directly (3):
- TCOF1 (treacle ribosome biogenesis factor 1): involved in, IBA; IEA
- TAF1B (TATA-box binding protein associated factor, RNA polymerase I subunit B): involved in, IBA; IEA
- POLR1A (RNA polymerase I subunit A): involved in, IBA

Identifier: GO:0042790
Synonyms: transcription of nuclear large rRNA transcript from RNA polymerase I promoter; transcription of nuclear rRNA large Pol I transcript; transcription of nucleolar large rRNA by RNA polymerase I
Parent terms: is a transcription by RNA polymerase I; is a rRNA transcription
